Organism: Xenopus tropicalis
Source: Gene Ontology annotations
Aspect: biological process
Evidence codes: IBA biological aspect of ancestor

Genes annotated directly (3):
- maob (monoamine oxidase B): involved in, IBA
- LOC100495198 (amine oxidase [flavin-containing] A): involved in, IBA
- maoa (monoamine oxidase A): involved in, IBA

GO term: phenylethylamine catabolic process
The chemical reactions and pathways resulting in the breakdown of phenylethylamine, an amine with pharmacological properties similar to those of amphetamine, occurs naturally as a neurotransmitter in the brain, and is present in chocolate and oil of bitter almonds.
Identifier: GO:0019607
Synonyms: phenylethylamine breakdown; phenylethylamine catabolism; phenylethylamine degradation
Parent terms: is a biogenic amine catabolic process; is a phenylethylamine metabolic process; is a primary amino compound catabolic process
